Organism: Schizosaccharomyces pombe
Source: PomBase single-locus phenotype annotations

Genes whose perturbation gives this phenotype (3):
- sfh1 (RSC complex subunit Sfh1): sfh1-7 (amino_acid_mutation, Not assayed or wild type, cell growth assay) PMID:30155942
- ppk9 (serine/threonine protein kinase Ppk9): ppk9delta (deletion, cell growth assay) PMID:22140232
- inv1 (external invertase, beta-fructofuranosidase Inv1): inv1delta (deletion, cell growth assay) PMID:11136464

Phenotype: normal growth on sucrose carbon source
A vegetative cell population growth phenotype in which cells grow normally (i.e. indistinguishably from wild type) in a medium containing sucrose as the carbon source.
Identifier: FYPO:0001174
Synonyms: normal cell population growth on sucrose carbon source; normal vegetative cell population growth on sucrose carbon source
Parent terms: is a normal vegetative cell population growth
